# capan1 downregulated p<0.05

Organism: Homo sapiens
Source: Enrichr library Enrichr Users Contributed Lists 2020
Set type: gene lists contributed by users
Resource: https://maayanlab.cloud/Enrichr

Genes (364):
ABCC1, ABCC4, ABCD3, ABHD2, ACACA, ACBD6, ADAM10, ADCY5, ADK, AFG2A, AGAP1, AGMO, AGPS, AKAP12, ANK3, ANKIB1, ANKRD28, ANO1, ANTXR2, ANXA10, AP3B1, APBB2, ARB2A, ARFGEF1, ARFIP1,
ARHGAP18, ARHGAP26, ARHGAP29, ARHGAP42, ARHGEF28, ARHGEF3, ARID1B, ARL14, ARL15, ASAP1, ASCC3, ASPH, ATF6, ATP2B1, ATP6V1H, ATRX, ATXN1, ATXN10, BBS9, BBX, BCAS3, BCKDHB, BICC1, BIRC6, BTBD9,
CACNA2D1, CADPS2, CALHM3, CAMK2D, CAMKMT, CASK, CCDC88A, CCDC91, CCNY, CD2AP, CDC42BPA, CDK14, CDKAL1, CEP128, CERS6, CHCHD3, CHCHD6, CHM, CHST11, CLASP2, CLDN2, CLVS1, CLYBL, CMSS1, COBL,
COG5, COMMD1, COMMD10, CWC27, DAPK1, DDX10, DENND1A, DENND1B, DGKH, DHX29, DIAPH2, DIAPH3, DIP2C, DIS3L2, DISC1, DLG1, DMXL2, DNAJC3, DOCK1, DOCK7, DOCK9, DPH6, DPYD, DST, DYM,
EEPD1, EFNA5, EFNB1, EHBP1, EIF4G3, ELP4, ENOX2, EPHA4, EPS15, ERC1, ERP44, ETV6, EVI5, EXOC2, EXOC4, EXOC6, EXOC6B, EXT1, FAF1, FAM227B, FARP1, FARS2, FBXL17, FER, FER1L6,
FGGY, FHIT, FMNL2, FNDC3A, FNDC3B, FOXP2, FRMD5, FRYL, FTO, FUT8, GALK2, GALNT1, GALNT2, GDAP2, GLIS3, GMDS, GNAQ, GOLGA7B, GPATCH2, GPHN, GPR39, GRIP1, GSK3B, GTF2F2, GULP1,
HACL1, HBS1L, HERC1, HIPK2, HIVEP2, HIVEP3, HPGD, HS2ST1, ID1, IGFBP1, IMMP2L, INPP4B, IQCJ-SCHIP1, IRAK2, ITFG1, ITGA2, ITGB6, ITSN1, JARID2, JAZF1, JMJD1C, KDM4C, KDM6A, KIAA1549L, KIF16B,
KLHL29, KMT2C, KSR2, LCLAT1, LMBR1, LPP, LRBA, LRRC1, LTBP1, LYST, MAGI1, MALL, MAML2, MAML3, MAP3K5, MAP4, MAP4K3, MAP7, MAPKAP1, MAST2, MBOAT2, ME1, MED13L, MEF2A, MERTK,
METTL15, METTL15P1, MGAT5, MGMT, MIB1, MMP28, MNAT1, MROH2A, MSRA, MYCBP2, MYO5B, MYO6, MYO9A, NAALADL2, NAV2, NBAS, NBEAL1, NCKAP5, NCOA1, NCOA2, NDUFAF2, NEDD4L, NEK7, NF1, NFIA,
NSMCE2, NTN4, NUBPL, OPA1, OSBPL10, OSBPL8, PADI1, PAG1, PARD3, PARD3B, PARP8, PCCA, PCSK5, PDCD10, PDE4D, PIBF1, PIK3C2A, PKN2, PLEKHG1, POT1, PPARG, PPP1R12A, PPP1R9A, PPP3CA, PRIM2,
PRKACB, PRKCE, PSD3, PTK2, PTPRG, PTPRK, PTPRM, PTPRN2, RABGAP1L, RAD51B, RAI14, RALGAPA1, RALGAPA2, RALGPS1, RALGPS2, RANBP17, RAPGEF2, RASAL2, RASSF6, RFX3, RNGTT, ROCK1, ROCK2, ROR1, RPLP0,
RPLP0P6, RPTOR, RSRC1, SAMD12, SBF2, SCAMP1, SCAPER, SCEL, SCFD2, SCMH1, SDCCAG8, SEMA3A, SEMA3C, SHANK2, SIL1, SIPA1L1, SKAP1, SKAP2, SLC41A2, SLC4A7, SLCO3A1, SLMAP, SMAP1, SMYD3, SND1,
SNTB1, SNX13, SNX29, SNX29P2, SPAG9, SPIDR, SPNS2, SPOCD1, SPOCK1, SRPK2, STAG1, STAU2, STIM1, STK3, STK31, STK39, STX8, SUPT3H, TANC1, TANC2, TAOK3, TBC1D32, TBC1D5, TBL1XR1, TCF12,
TEAD1, THRB, THSD4, THSD7A, TLK1, TMEM131, TMEM135, TMEM178B, TMTC2, TNIK, TPD52, TRAPPC9, TRIO, TRNP1, TTC28, TTLL5, UBE2E2, UBR3, USP15, USP32, USP6, UST, UTRN, UVRAG, VPS13B,
VPS13C, VPS8, VTI1A, VWA8, WDFY3, WDR70, WRN, XDH, XPR1, XRCC4, ZCCHC7, ZFAND3, ZNF148, ZNF407
